GO term: ethanolamine-phosphate cytidylyltransferase activity
Species: Macaca mulatta
Database: Gene Ontology annotations
Description: Catalysis of the reaction: CTP + ethanolamine phosphate = diphosphate + CDP-ethanolamine.
Identifier: GO:0004306
Synonyms: CTP:ethanolamine-phosphate cytidylyltransferase activity; phosphoethanolamine cytidylyltransferase activity
Parent terms: is a cytidylyltransferase activity
Aspect: molecular function
Evidence codes: IBA biological aspect of ancestor; IEA electronic annotation

Genes annotated directly (1):
- PCYT2 (phosphate cytidylyltransferase 2, ethanolamine): enables, IEA; IBA
